Organism: Homo sapiens
Source: Enrichr library lncHUB lncRNA Co-Expression
Set type: genes whose expression correlates most with the named gene across public RNA-seq samples
Resource: https://amp.pharm.mssm.edu/lnchub/

Genes (100):
IKZF3, GRB7, IL36RN, OR4C3, SPRR2G, KLK8, ALOXE3, LKAAEAR1, FNDC10, C1orf159, ZNHIT2, KRTCAP2, BRF1, CCNQ, THOC6, EFNA4, VAX2, TEDC1, F8A1, TMEM40, DIPK1B, KLC3, KRTDAP, KRT6B, CLDN17,
PPP1R14B, KRT16, ZNRD2, CLMB, AVP, RFXANK, RNF208, LGALS7B, MSI1, RTL8B, BCL2L2-PABPN1, SAMD10, FABP5, SFN, LYPD5, SDR9C7, C1orf232, SCAND1, PUSL1, SPINDOC, CERS3, SAMD1, AURKAIP1, BBLN, IL38,
CLTB, ZNF205, ISYNA1, TCEA2, MIF, KRT80, PLEKHG5, DMBX1, F8A3, HSFX1, ZC3H3, RARG, FGF18, COA8, SSBP4, KCNK7, ZMYND19, SLC10A3, LCE3E, MTA1, FAM25C, IPPK, SP9, OTUB1, SBSN,
HSFX2, SPRR5, LCE3D, IER5L, GJB5, MFAP2, UBE2C, CXorf51A, SPANXN2, ARPC5L, TCF7L1, THAP3, CATSPERH, CHAC1, MIEN1, PEDS1, RTL8A, TMEM134, NOXA1, FNDC11, PCGF1, CDCA4, CPTP, SPRR1B, OR2T34

Gene list: LINC00592
